Organism: Homo sapiens
Source: miEAA, miRTarBase mature

microRNAs (10):
hsa-miR-1292-5p, hsa-miR-4755-5p, hsa-miR-5006-3p, hsa-miR-4471, hsa-miR-204-5p, hsa-miR-6780b-3p, hsa-miR-211-5p, hsa-miR-4780, hsa-miR-623, hsa-miR-8059

microRNA set: PHKG1
